Organism: Homo sapiens
Source: GTRD 20.06 (part 2 of 4)
Method: at least one ChIP-seq meta-cluster of the factor in the promoter, -1000 to +100 bp from the transcription start site

Bound genes, continued:
ENSG00000186448, ENSG00000187534, ENSG00000187812, ENSG00000188002, ENSG00000188185, ENSG00000188223, ENSG00000188365, ENSG00000196096, ENSG00000196301, ENSG00000196605, ENSG00000196826, ENSG00000196951, ENSG00000197099, ENSG00000197912, ENSG00000198948, ENSG00000200084, ENSG00000203321, ENSG00000203709, ENSG00000203761, ENSG00000203804, ENSG00000204060, ENSG00000205534, ENSG00000205794, ENSG00000206145, ENSG00000206417,
ENSG00000206828, ENSG00000212127, ENSG00000213160, ENSG00000213204, ENSG00000213297, ENSG00000213904, ENSG00000213999, ENSG00000214106, ENSG00000214189, ENSG00000214369, ENSG00000214433, ENSG00000214439, ENSG00000214796, ENSG00000214826, ENSG00000214999, ENSG00000215067, ENSG00000215120, ENSG00000215146, ENSG00000215158, ENSG00000215790, ENSG00000215838, ENSG00000215878, ENSG00000216331, ENSG00000216775, ENSG00000218617,
ENSG00000219993, ENSG00000220804, ENSG00000223473, ENSG00000223478, ENSG00000223546, ENSG00000223635, ENSG00000223653, ENSG00000223725, ENSG00000223734, ENSG00000223797, ENSG00000223813, ENSG00000223831, ENSG00000224032, ENSG00000224043, ENSG00000224086, ENSG00000224157, ENSG00000224301, ENSG00000224311, ENSG00000224358, ENSG00000224441, ENSG00000224467, ENSG00000224505, ENSG00000224579, ENSG00000224616, ENSG00000224647,
ENSG00000224786, ENSG00000224808, ENSG00000224897, ENSG00000225138, ENSG00000225173, ENSG00000225442, ENSG00000225506, ENSG00000225511, ENSG00000225727, ENSG00000225760, ENSG00000225779, ENSG00000225880, ENSG00000225969, ENSG00000225981, ENSG00000226200, ENSG00000226220, ENSG00000226330, ENSG00000226419, ENSG00000226819, ENSG00000226853, ENSG00000226864, ENSG00000227110, ENSG00000227398, ENSG00000227540, ENSG00000227543,
ENSG00000227589, ENSG00000227671, ENSG00000227702, ENSG00000227775, ENSG00000227864, ENSG00000227946, ENSG00000228015, ENSG00000228144, ENSG00000228175, ENSG00000228265, ENSG00000228274, ENSG00000228288, ENSG00000228293, ENSG00000228327, ENSG00000228350, ENSG00000228393, ENSG00000228404, ENSG00000228624, ENSG00000228709, ENSG00000228782, ENSG00000228816, ENSG00000228903, ENSG00000229167, ENSG00000229212, ENSG00000229388,
ENSG00000229539, ENSG00000229582, ENSG00000229715, ENSG00000229947, ENSG00000229989, ENSG00000230084, ENSG00000230185, ENSG00000230310, ENSG00000230400, ENSG00000230438, ENSG00000230530, ENSG00000230647, ENSG00000230658, ENSG00000230695, ENSG00000230955, ENSG00000231113, ENSG00000231154, ENSG00000231170, ENSG00000231188, ENSG00000231294, ENSG00000231304, ENSG00000231802, ENSG00000231840, ENSG00000231881, ENSG00000231920,
ENSG00000232065, ENSG00000232098, ENSG00000232504, ENSG00000233098, ENSG00000233170, ENSG00000233203, ENSG00000233246, ENSG00000233255, ENSG00000233304, ENSG00000233396, ENSG00000233656, ENSG00000233797, ENSG00000233806, ENSG00000233937, ENSG00000234076, ENSG00000234142, ENSG00000234279, ENSG00000234345, ENSG00000234350, ENSG00000234494, ENSG00000234509, ENSG00000234678, ENSG00000234688, ENSG00000234816, ENSG00000235042,
ENSG00000235084, ENSG00000235214, ENSG00000235371, ENSG00000235501, ENSG00000235663, ENSG00000235669, ENSG00000235790, ENSG00000235910, ENSG00000235944, ENSG00000236008, ENSG00000236021, ENSG00000236153, ENSG00000236200, ENSG00000236269, ENSG00000236519, ENSG00000236617, ENSG00000236677, ENSG00000236816, ENSG00000237004, ENSG00000237054, ENSG00000237137, ENSG00000237276, ENSG00000237298, ENSG00000237301, ENSG00000237423,
ENSG00000237436, ENSG00000237753, ENSG00000237854, ENSG00000237945, ENSG00000238290, ENSG00000239523, ENSG00000239969, ENSG00000240050, ENSG00000240180, ENSG00000240790, ENSG00000242073, ENSG00000242675, ENSG00000243479, ENSG00000244513, ENSG00000244560, ENSG00000244573, ENSG00000244619, ENSG00000244879, ENSG00000245059, ENSG00000245322, ENSG00000245468, ENSG00000245552, ENSG00000245694, ENSG00000245750, ENSG00000245768,
ENSG00000245904, ENSG00000245910, ENSG00000245958, ENSG00000246250, ENSG00000246263, ENSG00000246982, ENSG00000247199, ENSG00000247324, ENSG00000248092, ENSG00000248101, ENSG00000248275, ENSG00000248925, ENSG00000248993, ENSG00000249085, ENSG00000249096, ENSG00000249262, ENSG00000249359, ENSG00000249494, ENSG00000249540, ENSG00000249572, ENSG00000249898, ENSG00000249967, ENSG00000250061, ENSG00000250222, ENSG00000250432,
ENSG00000250522, ENSG00000251131, ENSG00000251151, ENSG00000251298, ENSG00000251445, ENSG00000251535, ENSG00000251569, ENSG00000252211, ENSG00000253196, ENSG00000253320, ENSG00000253549, ENSG00000253603, ENSG00000253618, ENSG00000253695, ENSG00000254027, ENSG00000254064, ENSG00000254483, ENSG00000254553, ENSG00000254635, ENSG00000254678, ENSG00000254692, ENSG00000254732, ENSG00000254762, ENSG00000254779, ENSG00000254791,
ENSG00000254860, ENSG00000254929, ENSG00000255073, ENSG00000255104, ENSG00000255139, ENSG00000255198, ENSG00000255236, ENSG00000255254, ENSG00000255292, ENSG00000255376, ENSG00000255432, ENSG00000255439, ENSG00000255507, ENSG00000255508, ENSG00000255513, ENSG00000255517, ENSG00000255568, ENSG00000255663, ENSG00000255835, ENSG00000255966, ENSG00000255992, ENSG00000256028, ENSG00000256030, ENSG00000256044, ENSG00000256073,
ENSG00000256100, ENSG00000256151, ENSG00000256206, ENSG00000256209, ENSG00000256377, ENSG00000256407, ENSG00000256500, ENSG00000256566, ENSG00000256591, ENSG00000256632, ENSG00000256646, ENSG00000256825, ENSG00000256861, ENSG00000256906, ENSG00000256943, ENSG00000256950, ENSG00000257052, ENSG00000257114, ENSG00000257135, ENSG00000257155, ENSG00000257303, ENSG00000257355, ENSG00000257379, ENSG00000257489, ENSG00000257512,
ENSG00000257800, ENSG00000257830, ENSG00000257883, ENSG00000257921, ENSG00000258017, ENSG00000258101, ENSG00000258114, ENSG00000258186, ENSG00000258311, ENSG00000258325, ENSG00000258384, ENSG00000258457, ENSG00000258465, ENSG00000258474, ENSG00000258539, ENSG00000258633, ENSG00000258653, ENSG00000258665, ENSG00000258674, ENSG00000258677, ENSG00000258704, ENSG00000258728, ENSG00000258790, ENSG00000258924, ENSG00000258957,
ENSG00000258982, ENSG00000259053, ENSG00000259080, ENSG00000259088, ENSG00000259115, ENSG00000259132, ENSG00000259164, ENSG00000259235, ENSG00000259242, ENSG00000259316, ENSG00000259349, ENSG00000259354, ENSG00000259372, ENSG00000259467, ENSG00000259522, ENSG00000259595, ENSG00000259641, ENSG00000259655, ENSG00000259702, ENSG00000259784, ENSG00000259788, ENSG00000259843, ENSG00000259867, ENSG00000259943, ENSG00000260000,
ENSG00000260018, ENSG00000260101, ENSG00000260123, ENSG00000260170, ENSG00000260219, ENSG00000260233, ENSG00000260274, ENSG00000260302, ENSG00000260342, ENSG00000260352, ENSG00000260404, ENSG00000260475, ENSG00000260498, ENSG00000260519, ENSG00000260526, ENSG00000260537, ENSG00000260565, ENSG00000260608, ENSG00000260657, ENSG00000260669, ENSG00000260729, ENSG00000260735, ENSG00000260776, ENSG00000260778, ENSG00000260874,
ENSG00000260927, ENSG00000260992, ENSG00000261029, ENSG00000261067, ENSG00000261071, ENSG00000261130, ENSG00000261147, ENSG00000261202, ENSG00000261242, ENSG00000261348, ENSG00000261420, ENSG00000261427, ENSG00000261431, ENSG00000261459, ENSG00000261487, ENSG00000261514, ENSG00000261553, ENSG00000261574, ENSG00000261717, ENSG00000261811, ENSG00000261832, ENSG00000261884, ENSG00000261886, ENSG00000262099, ENSG00000262304,
ENSG00000262481, ENSG00000262587, ENSG00000262633, ENSG00000262660, ENSG00000262728, ENSG00000262879, ENSG00000263020, ENSG00000263063, ENSG00000263212, ENSG00000263293, ENSG00000263884, ENSG00000263934, ENSG00000264070, ENSG00000264538, ENSG00000264545, ENSG00000264772, ENSG00000264813, ENSG00000264920, ENSG00000265008, ENSG00000265342, ENSG00000265818, ENSG00000266904, ENSG00000266929, ENSG00000266969, ENSG00000267001,
ENSG00000267002, ENSG00000267036, ENSG00000267059, ENSG00000267120, ENSG00000267140, ENSG00000267173, ENSG00000267179, ENSG00000267261, ENSG00000267268, ENSG00000267282, ENSG00000267314, ENSG00000267321, ENSG00000267334, ENSG00000267335, ENSG00000267340, ENSG00000267385, ENSG00000267395, ENSG00000267475, ENSG00000267737, ENSG00000267740, ENSG00000267750, ENSG00000267852, ENSG00000268061, ENSG00000268107, ENSG00000268133,
ENSG00000268163, ENSG00000268266, ENSG00000268400, ENSG00000268643, ENSG00000268744, ENSG00000268750, ENSG00000268790, ENSG00000268858, ENSG00000268870, ENSG00000268889, ENSG00000268975, ENSG00000269026, ENSG00000269038, ENSG00000269054, ENSG00000269107, ENSG00000269110, ENSG00000269139, ENSG00000269307, ENSG00000269476, ENSG00000269516, ENSG00000269533, ENSG00000269546, ENSG00000269590, ENSG00000269755, ENSG00000269761,
ENSG00000269859, ENSG00000269921, ENSG00000269961, ENSG00000270024, ENSG00000270069, ENSG00000270149, ENSG00000270177, ENSG00000270299, ENSG00000270316, ENSG00000270607, ENSG00000270673, ENSG00000270775, ENSG00000271040, ENSG00000271099, ENSG00000271380, ENSG00000271538, ENSG00000271741, ENSG00000271849, ENSG00000271853, ENSG00000271888, ENSG00000271918, ENSG00000271991, ENSG00000272086, ENSG00000272104, ENSG00000272139,
ENSG00000272145, ENSG00000272146, ENSG00000272172, ENSG00000272192, ENSG00000272195, ENSG00000272205, ENSG00000272410, ENSG00000272438, ENSG00000272459, ENSG00000272502, ENSG00000272524, ENSG00000272556, ENSG00000272562, ENSG00000272645, ENSG00000272662, ENSG00000272663, ENSG00000272677, ENSG00000272693, ENSG00000272721, ENSG00000272741, ENSG00000272752, ENSG00000272762, ENSG00000272772, ENSG00000272853, ENSG00000272869,
ENSG00000272888, ENSG00000272916, ENSG00000272931, ENSG00000272933, ENSG00000272980, ENSG00000272994, ENSG00000273004, ENSG00000273015, ENSG00000273049, ENSG00000273062, ENSG00000273084, ENSG00000273106, ENSG00000273154, ENSG00000273155, ENSG00000273184, ENSG00000273189, ENSG00000273217, ENSG00000273269, ENSG00000273270, ENSG00000273299, ENSG00000273340, ENSG00000273345, ENSG00000273432, ENSG00000273654, ENSG00000273734,
ENSG00000274086, ENSG00000274259, ENSG00000274430, ENSG00000274605, ENSG00000274760, ENSG00000275198, ENSG00000275294, ENSG00000275359, ENSG00000275395, ENSG00000275646, ENSG00000275688, ENSG00000275693, ENSG00000276087, ENSG00000276089, ENSG00000276116, ENSG00000276302, ENSG00000276528, ENSG00000276784, ENSG00000276805, ENSG00000277072, ENSG00000277108, ENSG00000277142, ENSG00000277460, ENSG00000277553, ENSG00000277602,
ENSG00000277782, ENSG00000278013, ENSG00000278050, ENSG00000278144, ENSG00000278200, ENSG00000278773, ENSG00000278862, ENSG00000278952, ENSG00000279035, ENSG00000279048, ENSG00000279086, ENSG00000279140, ENSG00000279257, ENSG00000279283, ENSG00000279306, ENSG00000279326, ENSG00000279363, ENSG00000279407, ENSG00000279491, ENSG00000279584, ENSG00000279602, ENSG00000279613, ENSG00000279663, ENSG00000279691, ENSG00000279692,
ENSG00000279753, ENSG00000279809, ENSG00000279840, ENSG00000279865, ENSG00000279886, ENSG00000279901, ENSG00000279959, ENSG00000279988, ENSG00000280117, ENSG00000280129, ENSG00000280151, ENSG00000280177, ENSG00000280194, ENSG00000280247, ENSG00000280277, ENSG00000280331, ENSG00000280426, ENSG00000280439, ENSG00000280440, ENSG00000280530, ENSG00000280571, ENSG00000280607, ENSG00000280671, ENSG00000280734, ENSG00000280893,
ENSG00000280987, ENSG00000281010, ENSG00000281311, ENSG00000281348, ENSG00000281501, ENSG00000281656, ENSG00000281873, ENSG00000282278, ENSG00000282381, ENSG00000282682, ENSG00000282827, ENSG00000282836, ENSG00000282870, ENSG00000282988, ENSG00000282996, ENSG00000283142, ENSG00000283189, ENSG00000283201, ENSG00000283208, ENSG00000283228, ENSG00000283251, ENSG00000283253, ENSG00000283299, ENSG00000283321, ENSG00000283352,
ENSG00000283515, ENSG00000283580, ENSG00000283590, ENSG00000283627, ENSG00000283635, ENSG00000283679, ENTPD1-AS1, ENTPD3-AS1, ENTPD7, ENTR1, ENTREP3, ENY2, EOGT, EOLA2, EOLA2-DT, EP300, EP300-AS1, EP400P1, EPB41, EPB41L4B, EPC1, EPC2, EPCIP-AS1, EPG5, EPHA10,
EPHA2, EPHA7, EPHB3, EPHB4, EPHX2, EPM2A, EPM2A-DT, EPM2AIP1, EPN1, EPN3, EPOR, EPRS1, EPS15, EPS15-AS1, EPS8, EPS8L2, ERAL1, ERAP1, ERBB2, ERBB3, ERBIN, ERC2, ERCC1, ERCC2, ERCC3,
ERCC5, ERCC6L, ERCC6L2, ERCC6L2-AS1, ERCC8, ERF, ERG28, ERGIC1, ERGIC2, ERH, ERI1, ERI2, ERI3, ERICH1, ERICH6-AS1, ERLEC1, ERLIN1, ERLIN2, ERMARD, ERMP1, ERO1B, ERP29, ERP44, ERRFI1, ERV3-1,
ERVK3-1, ESCO1, ESCO2, ESF1, ESPL1, ESPN, ESR2, ESRP1, ESRP2, ESRRA, ESS2, ESYT1, ESYT2, ESYT3, ETAA1, ETF1, ETFA, ETFB, ETFBKMT, ETFDH, ETFRF1, ETHE1, ETS2, ETV1, ETV2,
ETV3, ETV4, ETV5, ETV6, EVI5, EVI5L, EVX1, EVX1-AS, EXD1, EXD2, EXD3, EXO1, EXOC1, EXOC2, EXOC3L1, EXOC4, EXOC5, EXOC6B, EXOC7, EXOC8, EXOSC1, EXOSC2, EXOSC3, EXOSC4, EXOSC5,
EXOSC6, EXOSC7, EXOSC8, EXOSC9, EXPH5, EXT1, EXTL1, EXTL2, EZH2, F10, F11R, F12, F8, FA2H, FAABTP, FAAH, FAAP20, FAAP24, FABP5, FABP5P3, FABP6, FADS1, FADS2, FADS3, FAF1,
FAF2, FAHD1, FAHD2A, FALEC, FAM110A, FAM110C, FAM111A-DT, FAM111B, FAM114A2, FAM117A, FAM117B, FAM120AOS, FAM120B, FAM133A, FAM133B, FAM135A, FAM13A, FAM149B1, FAM151B, FAM151B-DT, FAM156A, FAM161A, FAM162A, FAM168A, FAM174A,
FAM174A-DT, FAM174C, FAM185A, FAM186A, FAM187A, FAM193A, FAM193B, FAM204A, FAM20B, FAM216A, FAM21EP, FAM220A, FAM221B, FAM222A, FAM222B, FAM227A, FAM227B, FAM228B, FAM32A, FAM3C, FAM47E, FAM66C, FAM76A, FAM76B, FAM81A,
FAM86B1, FAM86B2, FAM86B3P, FAM86DP, FAM86JP, FAM8A1, FAM91A1, FAN1, FANCA, FANCB, FANCD2, FANCE, FANCG, FANCI, FANCM, FAR1, FARP2, FARS2, FARSA, FASN, FASTK, FASTKD1, FASTKD2, FASTKD3, FASTKD4,
FASTKD5, FAU, FAXDC2, FBH1, FBN3, FBRS, FBXL12, FBXL13, FBXL16, FBXL17, FBXL18, FBXL19, FBXL2, FBXL20, FBXL5, FBXL6, FBXL8, FBXL9P, FBXO11, FBXO16, FBXO21, FBXO22, FBXO24, FBXO25, FBXO28,
FBXO30, FBXO31, FBXO33, FBXO34, FBXO34-AS1, FBXO36, FBXO38, FBXO4, FBXO45, FBXO46, FBXO5, FBXO9, FBXW2, FBXW5, FBXW7, FBXW8, FBXW9, FCF1, FCHO1, FCHSD2, FDFT1, FDPS, FDX2, FDXACB1, FDXR,
FEM1A, FEM1B, FEM1C, FER, FERRY3, FEZF1, FEZF1-AS1, FGA, FGD4, FGD5-AS1, FGD6, FGF22, FGFR1, FGFR1OP2, FGFR2, FGFR4, FGFRL1, FGG, FGGY, FH, FHIP1A, FHIP1A-DT, FHIP1B, FHIT, FHL1P1,
FHOD1, FIBP, FICD, FIP1L1, FIRRE, FIRRM, FIS1, FITM2, FIZ1, FKBP14, FKBP15, FKBP2, FKBP3, FKBP4, FKBP5, FKBP8, FKBPL, FLACC1, FLAD1, FLII, FLJ30679, FLNA, FLNC-AS1, FLRT3, FLT3LG,
FLVCR1, FLVCR1-DT, FLYWCH1, FLYWCH2, FMC1, FMC1-LUC7L2, FMN1, FMN2, FMNL2, FMNL3, FMO4, FMR1, FMR1-AS1, FN1, FN3KRP, FNBP4, FNDC3A, FNIP1, FNIP2, FNTB, FO704657.1, FOCAD-AS1, FOSB, FOSL1, FOSL2,
FOXA3, FOXC1, FOXC2, FOXD1, FOXJ1, FOXJ3, FOXK2, FOXM1, FOXN2, FOXO1, FOXO3, FOXO4, FOXP2, FOXQ1, FOXRED1, FOXRED2, FPGS, FRA10AC1, FRAT2, FRG1, FRG1-DT, FRG1CP, FRG1HP, FRMD3, FRMD5,
FRMD8, FRS3, FRYL, FSAF1, FSD1, FSIP1, FTCD, FTH1, FTL, FTO, FTSJ1, FUBP3, FUCA1, FUCA2, FUNDC2, FUS, FUT4, FUT5, FUT8, FUZ, FXR1, FXR2, FXYD5, FYN, FYTTD1,
FZD1, FZD2, FZD4, FZD4-DT, FZD5, FZD7, FZR1, G2E3, G3BP1, G3BP2, G6PC3, G6PD, GABARAP, GABARAPL1, GABPA, GABPB1, GABPB2, GACAT1, GADD45A, GADD45B, GAK, GALE, GALK2, GALNT18, GALNT2,
GALNT9, GALT, GAMT, GAN, GANAB, GANC, GAPDH, GAR1, GAR1-DT, GARIN5A, GARNL3, GART, GAS2L3, GAS5, GASK1B, GATA2, GATA3, GATA3-AS1, GATA4, GATA6, GATA6-AS1, GATAD1, GATAD2A, GATAD2B, GATB,
GATC, GATD3, GATM, GBA1, GBA1LP, GBA2, GBF1, GCA, GCAT, GCC1, GCC2, GCDH, GCH1, GCHFR, GCLC, GCNT1, GCNT2, GCSH, GDAP1, GDAP2, GDE1, GDF11, GDF15, GDF5, GDF9,
GDI2, GDPD5, GDPGP1, GEMIN2, GEMIN8, GEN1, GET3, GET4, GFER, GFI1B, GFM1, GFM2, GFPT1, GFPT2, GGA1, GGCT, GGCX, GGH, GGNBP2, GGPS1, GHDC, GHET1, GHITM, GID4, GID8,
GIGYF2, GIHCG, GIN1, GINS1, GINS2, GINS3, GINS4, GIPC1, GIPC2, GIRGL, GIT2, GJB1, GK, GLA, GLB1L, GLB1L2, GLCCI1, GLCE, GLDC, GLE1, GLG1, GLI1, GLIPR1L2, GLMN, GLO1,
GLOD4, GLRA1, GLRX, GLRX3, GLRX5, GLS, GLS2, GLT8D1, GLT8D2, GLTC1, GLTP, GLUD1, GLUD1P2, GLUD1P3, GLUL, GLYATL1, GLYATL1-AS1, GLYCTK, GLYR1, GMCL1, GMDS, GMDS-DT, GMFB, GMFG, GMNC,
GMNN, GMPPA, GMPPB, GMPR, GNA11, GNA12, GNAI2, GNAI3, GNAL, GNAZ, GNB2, GNE, GNG4, GNG7, GNL1, GNL2, GNL3, GNMT, GNPAT, GNPDA2, GNPNAT1, GNPTAB, GNPTG, GNS, GOLGA1,
GOLGA2, GOLGA3, GOLGA4, GOLGA5, GOLGA7, GOLGA8A, GOLGA8B, GOLGB1, GOLIM4, GOLPH3, GOLPH3L, GOLT1B, GON4L, GON7, GOPC, GORAB, GORAB-AS1, GORASP2, GOSR1, GOSR2, GOT1, GOT1-DT, GOT2, GPAA1, GPALPP1,
GPAM, GPANK1, GPATCH2L, GPATCH4, GPATCH8, GPBP1, GPBP1L1, GPC1, GPC2, GPCPD1, GPD1L, GPHN, GPHRA, GPHRB, GPI, GPKOW, GPN1, GPN3, GPR107, GPR108, GPR137, GPR137C, GPR146, GPR155, GPR158,
GPR161, GPR180, GPR3, GPR35, GPR6, GPRC5C, GPRC5D-AS1, GPS2, GPSM2, GPSM3, GPT, GPT2, GPX1, GPX3, GPX4, GRAMD2A, GRAMD2B, GRB2, GRB7, GREB1, GRHL1, GRHPR, GRIA2, GRID2, GRIPAP1,
GRK1, GRK4, GRK6, GRM1, GRM2, GRN, GRPEL1, GRPEL2, GRPR, GRSF1, GRWD1, GSDMA, GSDMD, GSE1, GSK3A, GSK3B, GSK3B-DT, GSKIP, GSPT1, GSR, GSS, GSTA4, GSTCD, GSTM2, GSTM4,
GSTO1, GSTO2, GSTZ1, GTF2A1, GTF2A1-AS1, GTF2A2, GTF2B, GTF2E1, GTF2E2, GTF2H1, GTF2H2C, GTF2H3, GTF2H4, GTF2H5, GTF2I, GTF2IP12, GTF2IRD1, GTF2IRD1P1, GTF3C1, GTF3C2, GTF3C2-AS2, GTF3C3, GTF3C5, GTF3C6, GTPBP1,
GTPBP2, GTPBP3, GTPBP4, GTPBP6, GTSE1-DT, GUCD1, GUF1, GUK1, GUSB, GUSBP1, GUSBP11, GVQW3, GXYLT1, GYG2, GYS1, GZF1, H1-2, H1-3, H1-4, H1-5, H1-9P, H2AC10P, H2AC11, H2AC12, H2AC13,
H2AC14, H2AC15, H2AC16, H2AC17, H2AC20, H2AC21, H2AC25, H2AC4, H2AC6, H2AC7, H2AC8, H2AJ, H2AX, H2AZ1, H2AZ2, H2AZ2-DT, H2BC10, H2BC11, H2BC12, H2BC13, H2BC14, H2BC15, H2BC16P, H2BC17, H2BC18,
H2BC21, H2BC26, H2BC3, H2BC4, H2BC5, H2BC7, H2BC8, H2BC9, H3-3A, H3-3B, H3C10, H3C12, H3C13, H3C4, H3C6, H3C7, H4C1, H4C11, H4C12, H4C16, H4C2, H4C3, H4C4, H4C5, H4C8,
HAAO, HABP4, HACD2, HACD3, HACE1, HACL1, HACL2, HADH, HAGH, HAGLR, HAMP, HAPSTR1, HARBI1, HARS1, HARS2, HASPIN, HAT1, HAUS2, HAUS3, HAUS5, HAUS5-DT, HAUS6, HAUS7, HAUS8, HAVCR2,
HAX1, HBP1, HBS1L, HCCS, HCCS-DT, HCFC1, HCFC1R1, HCFC2, HCG20, HCG25, HCG27, HCN3, HCP5, HDAC1, HDAC11, HDAC11-AS1, HDAC2, HDAC4, HDAC4-AS1, HDAC5, HDAC6, HDAC8, HDGF, HDGFL2, HDHD5,
HDIP1, HDLBP, HEATR1, HEATR3, HEATR5A, HEATR5A-DT, HEBP1, HEBP2, HECTD1, HECTD3, HECTD4, HEG1, HELB, HELQ, HEMK1, HEMK2, HENMT1, HERC2P2, HERC3, HERC4, HERC5, HERPUD1, HERPUD2, HERPUD2-AS1, HES1,
HES4, HES6, HEXA, HEXA-AS1, HEXIM1, HEXIM2, HEY1, HEY2, HEY2-AS1, HFM1, HGD, HGH1, HGS, HHATL, HHATL-AS1, HIBADH, HIBCH, HID1, HIF1A, HIF3A, HIGD1A, HIGD2A, HIKESHI, HILPDA, HILPDA-AS1,
HINFP, HINT1, HINT2, HINT3, HIP1, HIPK1, HIPK1-AS1, HIRA, HISLA, HIST1H3B, HIST1H3C, HIVEP3, HJURP, HK2, HK2-DT, HLA-A, HLA-B, HLA-C, HLA-DMA, HLA-DMB, HLA-DOA, HLA-DOB, HLA-DPB1, HLA-DPB2, HLA-DQB1,
HLA-DRA, HLA-DRB1, HLA-E, HLA-F, HLA-F-AS1, HLA-L, HLCS, HLTF, HLX, HM13, HMBS, HMCES, HMCN1, HMG20B, HMGA1, HMGB1, HMGB2, HMGB3, HMGCL, HMGCR, HMGCS1, HMGN1, HMGN2, HMGN3, HMGN5,
HMMR, HMOX2, HMX1, HMX2, HNF1A, HNF4A, HNF4G, HNRNPA0, HNRNPA1, HNRNPA2B1, HNRNPA3, HNRNPAB, HNRNPC, HNRNPD, HNRNPDL, HNRNPF, HNRNPH1, HNRNPH2, HNRNPK, HNRNPL, HNRNPLL, HNRNPM, HNRNPR, HNRNPU, HNRNPUL1,
HNRNPUL2, HNRNPUL2-BSCL2, HOGA1, HOMER1, HOMER2, HOMEZ, HOOK1, HOOK2, HOTAIRM1, HOXA-AS3, HOXA1, HOXA4, HOXA5, HOXA7, HOXB7, HOXB9, HOXC-AS1, HOXC-AS2, HOXC10, HOXC13, HOXC6, HOXC9, HOXD1, HP1BP3, HPCAL1,
HPCAL4, HPD, HPF1, HPR, HPS3, HPS4, HPS5, HPSE, HRAS, HRH3, HROB, HS2ST1, HS3ST1, HS3ST2, HS3ST3B1, HSBP1, HSCB, HSD11B1L, HSD17B1-AS1, HSD17B10, HSD17B11, HSD17B12, HSD17B4, HSD17B6, HSD17B7,
HSD17B7P2, HSD17B8, HSF1, HSF2, HSF2BP, HSF4, HSP90AA1, HSP90AB1, HSP90B1, HSPA13, HSPA14, HSPA1A, HSPA1B, HSPA1L, HSPA2, HSPA2-AS1, HSPA4, HSPA5, HSPA5-DT, HSPA6, HSPA8, HSPA9, HSPB6, HSPBP1, HSPD1,
HSPE1, HSPE1-MOB4, HSPH1, HTD2, HTR5A, HTR7P1, HTRA2, HTT, HTT-AS, HUS1, HUWE1, HYAL3, HYCC1, HYCC2, HYDIN, HYI, HYKK, HYLS1, HYOU1, HYPK, IARS1, IARS2, IBA57, IBA57-DT, IBTK,
ICE1, ICE2, ID1, ID2, ID2-AS1, ID3, IDH1, IDH1-AS1, IDH3A, IDH3B, IDH3G, IDI1, IER2, IER5, IER5L, IFFO1, IFFO2, IFI27L1, IFI6, IFITM3, IFNAR1, IFNLR1, IFRD1, IFRD2, IFT122,
IFT140, IFT172, IFT20, IFT27, IFT52, IFT57, IFT70A, IFT70B, IFT74, IFT74-AS1, IFTAP, IGBP1, IGF2BP3, IGFBPL1, IGFL2-AS1, IGFLR1, IGHMBP2, IGSF9, IGSF9B, IK, IKBIP, IKBKG, IKZF3, IL10RA, IL11,
IL11RA, IL17RC, IL1RAP, IL21R, IL23A, IL40, IL4I1, IL5, IL5RA, IL6ST, IL6ST-DT, ILF2, ILF3, ILF3-DT, ILKAP, ILRUN, ILRUN-AS1, IMMP1L, IMMT, IMP3, IMP4, IMPA1, IMPA2, IMPDH2, INAFM1,
INCENP, ING1, ING2, ING2-DT, ING3, ING4, ING5, INHA, INHBE, INIP, INKA1, INKA2, INKA2-AS1, INO80B, INO80B-WBP1, INO80C, INPP5A, INPP5B, INPP5K, INSM2, INSR, INTS1, INTS10, INTS11, INTS12,
INTS13, INTS14, INTS2, INTS3, INTS4, INTS5, INTS6, INTS6-AS1, INTS7, INTS8, INTU, INVS, IP6K1, IP6K2, IPMK, IPO11, IPO13, IPO4, IPO5, IPO7, IPO8, IPO9, IPO9-AS1, IPPK, IQCB1,
IQCC, IQCH, IQCH-AS1, IQGAP1, IQGAP2, IQGAP3, IRAG1-AS1, IRAK4, IRF1, IRF2, IRF2-DT, IRF2BP1, IRF3, IRF6, IRF8, IRGQ, IRS2, IRS4, IRX3, ISCA1, ISCA2, ISCU, ISG15, ISG20, ISG20L2,
ISL2, ISLR2, ISM1, ISOC2, IST1, ISY1, ISY1-RAB43, ITFG1, ITFG2, ITFG2-AS1, ITGA2B, ITGA7, ITGA9-AS1, ITGAE, ITGB1, ITGB1-DT, ITGB3BP, ITGB5, ITGB8, ITK, ITPKA, ITPR1, ITPR1-DT, ITPR2, ITPRIPL2,
ITSN1, IVD, IVNS1ABP, IWS1, IZUMO4, JADE1, JAG1, JAG2, JAGN1, JAK2, JAKMIP1, JAKMIP1-DT, JARID2, JKAMP, JMJD1C, JMJD4, JMJD6, JMJD8, JOSD2, JPT1, JPT2, JPX, JSRP1, JUNB, JUND,
JUP, KANK1, KANK3, KANSL1, KANSL1L, KANSL2, KANSL3, KANTR, KARS1, KAT14, KAT5, KAT6A, KAT6B, KAT7, KAT8, KATNA1, KATNAL2, KATNB1, KATNBL1, KATNIP, KAZALD1, KAZALD1-DT, KAZN, KBTBD13, KBTBD3,
KBTBD4, KBTBD6, KBTBD6-DT, KBTBD7, KBTBD8, KCNAB1, KCNAB2, KCNB1, KCNC3, KCNH2, KCNH6, KCNIP2, KCNIP2-AS1, KCNJ10, KCNJ11, KCNK12, KCNK9, KCNN2, KCNQ1OT1, KCTD10, KCTD14, KCTD16, KCTD2, KCTD21-AS1, KCTD3,
KCTD5, KCTD7, KCTD9, KDELR2, KDM1A, KDM1B, KDM2A, KDM3A, KDM4A, KDM4B, KDM4C, KDM4D, KDM5A, KDM5B, KDM6A, KDM6B, KDSR, KEAP1, KGD4, KHDC4, KHDRBS1, KHDRBS2, KHK, KHSRP, KIAA0232,
KIAA0319, KIAA0319L, KIAA0586, KIAA0753, KIAA1143, KIAA1191, KIAA1328, KIAA1586, KIAA1958, KIF11, KIF14, KIF15, KIF16B, KIF18A, KIF18B, KIF1B, KIF20A, KIF20B, KIF21A, KIF21B, KIF22, KIF23, KIF23-AS1, KIF2A, KIF2C

Factor: NFYC (nuclear transcription factor Y subunit gamma)
